Organism: Homo sapiens
Source: HGNC gene groups

Members (3):
- TRIP6 (thyroid hormone receptor interactor 6)
- ZYX
- LPP (LIM domain containing preferred translocation partner in lipoma)

Gene group: Zyxin family
Identifier: HGNC group 1402
Parent terms: subgroup of LIM domain containing
